negative regulation of G1/S transition of mitotic cell cycle
Homo sapiens, Gene Ontology annotations

Any signaling pathway that decreases or inhibits the activity of a cell cycle cyclin-dependent protein kinase to modulate the switch from G1 phase to S phase of the mitotic cell cycle.

Identifier: GO:2000134
Parent terms: is a negative regulation of mitotic cell cycle phase transition; is a negative regulation of cell cycle G1/S phase transition; is a regulation of G1/S transition of mitotic cell cycle
Regulates: negatively regulates G1/S transition of mitotic cell cycle
Child terms with annotated genes: mitotic G1/S transition checkpoint signaling (15)
Aspect: biological process
Evidence codes: IBA biological aspect of ancestor; IDA direct assay; IEA electronic annotation; IGI genetic interaction; IMP mutant phenotype; ISS sequence or structural similarity; TAS traceable author statement

Genes annotated directly (49):
- ACVR1 (activin A receptor type 1): involved in, IMP PMID:9884026
- APC (APC regulator of Wnt signaling pathway): involved in, IMP PMID:10656683
- BRD7 (bromodomain containing 7): involved in, IDA PMID:16265664
- CACNB4 (calcium voltage-gated channel auxiliary subunit beta 4): involved in, IEA
- CCL2 (C-C motif chemokine ligand 2): involved in, IMP (occurs in endothelial cell of umbilical vein) PMID:25466836
- CDC73 (cell division cycle 73): involved in, IDA PMID:16989776
- CDK2AP2 (cyclin dependent kinase 2 associated protein 2): involved in, IMP PMID:23781148; IBA
- CDKN1A (cyclin dependent kinase inhibitor 1A): acts upstream of or within, IGI with UBE2E2 PMID:21628527
- CDKN2B (cyclin dependent kinase inhibitor 2B): involved in, IDA (part of transforming growth factor beta receptor signaling pathway) PMID:8078588
- CDKN2D (cyclin dependent kinase inhibitor 2D): involved in, IDA PMID:8741839
- CRLF3 (cytokine receptor like factor 3): involved in, IMP PMID:19427400
- DACT1 (dishevelled binding antagonist of beta catenin 1): involved in, IDA PMID:18936100
- DCUN1D3 (defective in cullin neddylation 1 domain containing 3): involved in, IMP PMID:18823379
- DLG1 (discs large MAGUK scaffold protein 1): involved in, IMP PMID:10656683
- E2F7 (E2F transcription factor 7): involved in, ISS; IEA
- FAM107A (family with sequence similarity 107 member A): involved in, IMP PMID:28604741
- FHL1 (four and a half LIM domains 1): involved in, IDA PMID:21702045
- GFI1B (growth factor independent 1B transcriptional repressor): involved in, TAS PMID:9566867
- GPNMB (glycoprotein nmb): involved in, IDA PMID:19350579
- INHBA (inhibin subunit beta A): involved in, IDA PMID:9884026
- JADE1 (jade family PHD finger 1): acts upstream of or within, IDA PMID:23001567
- KANK2 (KN motif and ankyrin repeat domains 2): involved in, IDA PMID:17476305; IBA
- KLF4 (KLF transcription factor 4): involved in, IDA (occurs in endothelial cell of umbilical vein; negatively regulates angiogenesis) PMID:23867820
- MIR133A1 (microRNA 133a-1): involved in, ISS
- MIR133B (microRNA 133b): involved in, ISS
- MIR137 (microRNA 137): involved in, IDA PMID:26989074
- MIR15A (microRNA 15a): involved in, IDA PMID:21454377; IMP (occurs in endothelial cell of umbilical vein; negatively regulates angiogenesis) PMID:23867820; IDA PMID:25261849
- MIR15B (microRNA 15b): involved in, IDA PMID:25261849
- MIR16-1 (microRNA 16-1): acts upstream of, IMP (occurs in mesenchymal stem cell; occurs in decidua) PMID:23083510 | involved in, IGI with RNAcentral:URS00003D1AE3_9606 PMID:21454377; IDA PMID:25261849
- MIR193A (microRNA 193a): involved in, IDA (occurs in embryonic blood vessel endothelial progenitor cell) PMID:28276476
- MIR26A1 (microRNA 26a-1): involved in, IDA PMID:23389848; IDA (occurs in endothelial cell of umbilical vein) PMID:24047927
- MIR29A (microRNA 29a): involved in, IDA PMID:24130168
- MIR29B1 (microRNA 29b-1): involved in, IDA PMID:24130168; IDA PMID:25784815; IMP (occurs in mesenchymal stem cell of adipose tissue) PMID:27030318; ISS (occurs in intestinal epithelial cell)
- MIR29C (microRNA 29c): involved in, IDA PMID:24130168
- MIR30C2 (microRNA 30c-2): involved in, IDA PMID:25732226
- MIR362 (microRNA 362): involved in, IDA (occurs in vascular associated smooth muscle cell) PMID:28890348
- MIR451A (microRNA 451a): involved in, IDA PMID:20816946
- MIR638 (microRNA 638): involved in, IDA (occurs in aortic smooth muscle cell; part of platelet-derived growth factor receptor signaling pathway) PMID:23554459
- MIR892B (microRNA 892b): involved in, IDA PMID:27573859
- MYO16 (myosin XVI): involved in, IBA; ISS PMID:17029291
- PKD2 (polycystin 2, transient receptor potential cation channel): acts upstream of, IMP PMID:16311606
- PRMT2 (protein arginine methyltransferase 2): involved in, ISS
- PTEN (phosphatase and tensin homolog): involved in, IDA PMID:21241890
- RB1 (RB transcriptional corepressor 1): acts upstream of, TAS PMID:19149898 | involved in, IBA
- SLFN11 (schlafen family member 11): involved in, IMP (happens during DNA damage response; happens during cellular response to topoisomerase inhibitor) PMID:22927417
- TFDP3 (transcription factor Dp family member 3): involved in, IDA PMID:17062573
- WEE1 (WEE1 G2 checkpoint kinase): involved in, TAS
- ZC3H12D (zinc finger CCCH-type containing 12D): involved in, IDA PMID:19531561
- ZNF655 (zinc finger protein 655): involved in, IDA PMID:15558030

Genes annotated directly: involved in, IBA (4):
CDKN1B, CDKN1C, RBL1, RBL2

Further genes annotated to more specific terms (14):
- RPA2 (replication protein A2)
- PLK3 (polo like kinase 3)
- CCND1 (cyclin D1)
- PRKDC (protein kinase, DNA-activated, catalytic subunit)
- FBXO31 (F-box protein 31)
- MUC1 (mucin 1, cell surface associated)
- DGKZ (diacylglycerol kinase zeta)
- WAC (WW domain containing adaptor with coiled-coil)
- SDE2 (spliceosome associated SDE2)
- RPS27L (ribosomal protein S27 like)
- TRIAP1 (TP53 regulated inhibitor of apoptosis 1)
- RFWD3 (ring finger and WD repeat domain 3)
- TP53 (tumor protein p53)
- CDK2 (cyclin dependent kinase 2)
